Organism: Homo sapiens
Source: Harmonizome dataset DGIdb Drug Targets 2026
Set type: drug
Association: protein-drug associations by data aggregation and curation
Measurement: association by data aggregation

Genes (10):
GRIK2, GRIA2, CHRNA4, CHRNA7, GABRA1, GABRA4, GABRA6, GABRA3, GABRA5, GABRA2

Set: HEXOBARBITAL
Link: https://dgidb.org/results?searchType=drug&searchTerms=HEXOBARBITAL
